NFE2L3 (NFE2 like bZIP transcription factor 3)
Homo sapiens, ChEA3 tissue library, fibroblast

Content: genes co-expressed with the factor in samples of this tissue

Co-expressed genes (300):
EPHA1, CXADR, KCNK5, CD24, F11R, GLDC, IGF2BP3, SALL2, IQGAP2, SORL1, CHST4, SINHCAF, SLC16A1, N4BP3, DENND1C, PHC1, PLA2G3, PCDH1, P2RY1, KIRREL2, LARGE2, IGF2BP1, TUNAR, CGN, USP44,
PTPRZ1, CDH1, CNMD, CLDN6, TMEM125, CCDC88C, FAM169A, KDR, FGFBP3, DSG2, KLHDC7A, LRRN1, LIN28A, NLGN4X, TAFA4, GCNT2, MYCN, BEND4, UGT3A2, POLR3G, MAL2, SPINT1, AASS, SCG3, SLC7A3,
MFSD6L, PRSS8, KCNQ2, GRID2, AP1M2, ADRA2B, GABRB3, PROKR1, CBX2, IGSF21, TC2N, AIF1L, VWDE, RIMS4, CAMKV, JARID2, TMEM151B, CBLC, MAP7, COL26A1, BNIP3P9, PROM1, FGFR2, RP11-544M22.13, NKAIN1,
CDH3, SEPHS1, LIN28B, TRIM71, GPRIN2, SNRPN, TERF1, KIF21B, ESRP1, ZFP42, CYP2S1, KDF1, LCK, CECR2, CRIP3, HTR7, CRIPTO, VASH2, CACNA1B, VANGL2, TTC9, ACTN3, HMGCR, SYT3, VRTN,
FGFR4, SALL4, TENT5B, HTR2C, HCN4, ENTREP1, GRIK5, SEMA4D, ZIC2, PROKR2, ALPL, RCOR2, LSR, IGSF9B, YBX2, SMPDL3B, STK26, NECTIN1, L1TD1, RP5-862P8.2, PDZD4, GALNT17, PRKCQ, EPHX3, HOOK1,
UNC13A, IGDCC3, CRYBG2, SYT6, KLHL23, IGSF9, GULP1, PIM2, PRSS45P, AQP4, ST6GAL1, WNK2, CLDN7, GPC4, CYP4F22, CACNG5, WSCD1, RBM47, SEMA6A, MEX3A, LHFPL4, GPR139, TUBB2B, KLKB1, PALM3,
PALD1, CGNL1, ADGRV1, ZSCAN10, JPH1, PSIP1, CRMP1, ZDHHC22, COBL, DUSP16, FHIP1A, CACNA2D2, TRIM24, GDPD2, TET1, HSD11B2, PODXL, RP11-255H23.2, IL17RD, ANO9, CELSR3, ZNF204P, RIMS3, RP11-554D14.2, CARD11,
PRKCG, RAB11FIP4, ST6GALNAC3, NELL2, TDRP, SPTBN2, FZD7, NXPH2, PHF21B, ST14, CORO2A, ZNF678, GALNT7, TNFRSF8, PDE9A, ADD2, SYT4, AGPAT5, LY6L, LRATD2, ACVR2B, DCAF12L1, EPB41L4B, LPCAT1, CHGA,
MBTD1, CHML, ARL5B, MMP25, KCNG3, HSP90AB1, TMEFF1, PDE7A, ADAM22, PPP1CC, PRSS50, EPCAM, PNMA3, LRIG1, PLEKHG4B, IGLON5, TMEM114, NMRK2, CPVL, MEGF10, GAL3ST3, ETV4, CHD7, HAS3, ANOS1,
DAZL, STRBP, SEMG1, GRB7, C13orf42, JADE1, SBK1, AFDN, PPM1B, ARID3B, XKR7, PRKX, SPTSSB, RCC2, UGP2, FZD3, SYNDIG1L, TJP3, MDN1, SLC29A1, DNMT3B, DSC2, COL9A3, DCP2, PPP1R16B,
GLS2, GRK3, MAT1A, ERBB2, GPC2, DEPDC1B, AKAP1, FREM2, NLN, PAWR, FNBP1L, AC018641.7, KDM1A, FOXD3, PPM1E, RPS6KA1, POU3F1, RNF44, JMJD1C, ADCY5, CALB1, CRABP1, CACNG7, NAP1L1, JPH3,
GH2, SLC2A1, PELI1, HPN, PRR36, NASP, NUP210, G3BP1, SLC2A3, ARFGEF3, SYT2, ZNF525, SELENOI, LIG3, CDS1, UNC5D, RP11-554D14.4, CUX2, RP11-547M24.1, HDAC2, JPH4, NBEAL2, UGT8, SET, GABRA5
